GO term: regulation of autophagy
Species: Rattus norvegicus
Database: Gene Ontology annotations
Description: Any process that modulates the frequency, rate or extent of autophagy. Autophagy is the process in which cells digest parts of their own cytoplasm.
Identifier: GO:0010506
Parent terms: is a regulation of catabolic process
Regulates: regulates autophagy
Child terms with annotated genes: negative regulation of autophagy (89); positive regulation of autophagy (175); regulation of macroautophagy (148); regulation of autophagy of mitochondrion (47); regulation of chaperone-mediated autophagy (5)
Aspect: biological process
Evidence codes: IBA biological aspect of ancestor; IEA electronic annotation; IMP mutant phenotype; ISO sequence orthology; ISS sequence or structural similarity

Genes annotated directly (20):
- Usp10 (ubiquitin specific peptidase 10): involved in, ISS; IBA; ISO
- Mtcl1 (microtubule crosslinking factor 1): involved in, IEA
- Ddit3 (DNA-damage inducible transcript 3): involved in, IMP PMID:28694771
- C9orf72 (C9orf72, member of C9orf72-SMCR8 complex): involved in, ISS; IBA; IEA; ISO
- Mtcl2 (microtubule crosslinking factor 2): involved in, IEA; IBA; ISO
- Ulk2 (unc-51 like autophagy activating kinase 2): involved in, IBA
- Mtcl3 (MTCL family member 3): involved in, IEA
- Cisd1 (CDGSH iron sulfur domain 1): involved in, IEA
- Prkn (parkin RBR E3 ubiquitin protein ligase): involved in, ISS; IEA; ISO
- Ulk3 (unc-51 like kinase 3): involved in, IBA
- Nupr1 (nuclear protein 1, transcriptional regulator): involved in, IMP PMID:28694771
- Dcaf12 (DDB1 and CUL4 associated factor 12): acts upstream of, ISO
- Rptor (regulatory associated protein of MTOR, complex 1): involved in, IBA
- Pip4k2a (phosphatidylinositol-5-phosphate 4-kinase type 2 alpha): involved in, ISS; IEA; ISO
- Trib3 (tribbles pseudokinase 3): involved in, IMP PMID:28694771
- Rab8a (RAB8A, member RAS oncogene family): involved in, ISS; IEA; ISO
- Ulk1 (unc-51 like autophagy activating kinase 1): involved in, IEA; IBA
- Depp1 (DEPP autophagy regulator 1): involved in, IBA; ISO
- Dram2 (DNA damage regulated autophagy modulator 2): involved in, IBA; IEA; ISO
- Cryba1 (crystallin, beta A1): involved in, IMP PMID:21266465

Genes annotated directly: involved in, ISS; ISO (6):
Pik3r2 Keap1 Xbp1 Mtor Pip4k2b Mapk15

Genes annotated directly: involved in, ISO (10):
Acer2, Bcl2, Chmp4b, Cln3, Dram1, Gpr137b, Lamp3, Pip4k2c, Usp13, Wdr24

Genes annotated directly: acts upstream of or within, ISO (9):
- Zmpste24 (zinc metallopeptidase STE24)
- Mapt (microtubule-associated protein tau)
- Mfsd8 (major facilitator superfamily domain containing 8)
- Pycard (PYD and CARD domain containing)
- Casp1 (caspase 1)
- Nlrp6 (NLR family, pyrin domain containing 6)
- Xpa (XPA, DNA damage recognition and repair factor)
- Ercc4 (ERCC excision repair 4, endonuclease catalytic subunit)
- Kat8 (lysine acetyltransferase 8)

Genes annotated directly: involved in, IEA; ISO (13):
Atm Becn1 Bok Cisd2 Fbxl2 Lrrk2 Pik3c3 Pik3r4 Rmc1 Smcr8 Tpcn2 Uvrag Wdr41

Shown not to apply (1):
- Vps29 (VPS29 retromer complex component): involved in, ISO

Further genes annotated to more specific terms (256):
AABR07035218.1, Adcy10, Adra1a, Adrb2, Ager, Akt1, Ambra1, Atf6, Atg101, Atg12, Atg13, Atg14, Atg16l1, Atg2a, Atg5, Atg7, Atp13a2, Atp5if1, Atp6v0a1, Bag3, Bcl2l11, Bid, Bmf, Bnip3, Bnip3l,
Calcoco2, Camkk2, Ccny, Cdc37, Cdk16, Cdk5rap3, Cers1, Chek2, Clec16a, Cptp, Csnk2a1, Ctsa, Cttn, Dap, Dapk1, Dapl1, Dcn, Ddrgk1, Dele1, Depdc5, Deptor, Dhrsx, Dnm1l, Egfr, Ehmt2,
Eif2ak1, Eif4g1, Eif4g2, Elapor1, Elavl1, Endog, Ep300, Epm2a, Erfe, Fbxl4, Fbxo7, Fbxw10, Fbxw7, Fez1, Fez2, Fkbp8, Flcn, Foxk1, Foxk2, Foxo1, Foxo3, Fyco1, Gata4, Gba1, Gdf1,
Gfap, Gnai3, Golga2, Gpsm1, Gsk3a, Gsk3b, Hdac6, Herc1, Hif1a, Hk2, Hmgb1, Hmgb1l1, Hmgb1l2, Hmgb1l3, Hmgb1l5, Hmox1, Hpse, Hspb8, Htra2, Htt, Huwe1, Ifnb1, Ifng, Ikbkg, Il10,
Il10ra, Il3, Il4, Irgm, Irgq, Kat5, Kdm4a, Kdr, Klhl22, Lep, Lepr, LOC108350839, LOC134478941, LOC134483981, LOC134485624, Lrsam1, Lypla1, Map2k1, Map3k7, Mapk3, Mcl1, Mefv, Mid2, Mir222, Mir223,
Moap1, Mtdh, Mtm1, Mtmr9, Mul1, Nampt, Nat8b, Nod1, Nod2, Npc1, Optn, Ormdl3, Parl, Phf23, Pik3c2a, Pim2, Pink1, Plekhf1, Plk2, Plk3, Poldip2, Pptc7, Prkaa1, Prkaa2, Prkd1,
Psmd14, Ptk2, Ptpn22, Qsox1, Rab12, Rab37, Rab3gap1, Rab3gap2, Ralb, Rb1cc1, Ripk2, Rnf152, Rnf31, Rnf41, Rnf5, Rock1, Rpgr, Rraga, Rragb, Rragd, Rubcn, Rufy4, Scfd1, Scoc, Sec22b,
Sesn2, Setd2, Sh3bp4, Sh3glb1, Sirt1, Sirt2, Slc25a4, Slc25a5, Slc35d3, Slc7a5, Smo, Snca, Snrnp70, Snx18, Snx30, Snx4, Snx7, Sptlc1, Sptlc2, Sqstm1, Srebf1, Stat3, Sting1, Stk11, Stk38l,
Stub1, Svip, Tbc1d14, Tbc1d25, Tbk1, Tecpr1, Tfeb, Ticam1, Tigar, Tlr2, Tlr9, Tmem39a, Tmem59, Tom1, Tomm7, Tp53, Tp53inp1, Tpcn1, Tpt1, Tpt1l1, Tpt1l2, Tpt1l3, Trem2, Trim13, Trim21,
Trim23, Trim25, Trim27, Trim32, Trim65, Trim8, Tsc1, Tsc2, Tspo, Ube2a, Ubqln1, Ubqln2, Ubqln4, Ubr4, Ufl1, Usp20, Usp30, Usp33, Usp36, Vdac1, Vhl, Vps13c, Vps13d, Wac, Washc1,
Wdr45, Wipi1, Wnk1, Zc3h12a, Zdhhc19, Zkscan3
